Term: anauxetic dysplasia
Species: Homo sapiens
Database: DISEASES (Jensen lab), knowledge channel; confidence from 1 to 5
Description: A spondyloepimetaphyseal dysplasia that is characterized by the prenatal onset of extreme short stature, an adult height of less than 85 cm, hypodontia, and mild mental retardation.
Identifier: DOID:0080942
Synonyms: anauxetic dysplasias
Parent terms: is a spondyloepimetaphyseal dysplasia; is a Dwarfism

Genes annotated directly (2):
- POP1 (POP1 ribonuclease P/MRP subunit): confidence 5, MedlinePlus
- RMRP (RNA component of mitochondrial RNA processing endoribonuclease): confidence 5, MedlinePlus
